FMN reductase [NAD(P)H] activity
Schizosaccharomyces pombe, Gene Ontology annotations

Catalysis of the reaction: FMNH2 + NAD(P)+ = FMN + NAD(P)H + H+. This reaction can utilize NADH and NADPH with similar reaction rates.

Identifier: GO:0008752
Synonyms: NAD(P)H dehydrogenase (FMN) activity
Parent terms: is a oxidoreductase activity, acting on the CH-NH group of donors, NAD or NADP as acceptor
Child terms with annotated genes: FMN reductase (NADPH) activity (1); FMN reductase (NADH) activity (1)
Aspect: molecular function
Evidence codes: IEA electronic annotation

Genes annotated directly (1):
- SPOM_SPCC4B3.06C (NADPH-dependent FMN reductase): enables, IEA
